Organism: Mus musculus
Source: Alliance of Genome Resources disease annotations
Evidence codes: IEA electronic annotation

Associated genes (1):
- Ywhag (tyrosine 3-monooxygenase/tryptophan 5-monooxygenase activation protein, gamma polypeptide): implicated via orthology, IEA based on YWHAG (Hsa)

Disease: developmental and epileptic encephalopathy 56
A developmental and epileptic encephalopathy characterized by early-onset seizures in most patients, intellectual disability, and variable behavioral abnormalities that has material basis in heterozygous mutation in the YWHAG gene on chromosome 7q11.
Identifier: DOID:0080282
Synonyms: DEE56; early infantile epileptic encephalopathy 56; EIEE56; YWHAG-RELATED CONDITION
Parent terms: is a early infantile epileptic encephalopathy; is a autosomal dominant disease; is a developmental and epileptic encephalopathy
